Organism: Mus musculus
Source: Alliance of Genome Resources disease annotations
Evidence codes: IEA electronic annotation

Associated genes (1):
- Zfp711 (zinc finger protein 711): implicated via orthology, IEA based on ZNF711 (Hsa)

Disease: non-syndromic X-linked intellectual disability 97
A non-syndromic X-linked intellectual disability characterized by mild to moderate intellectual disability with speech delay that has material basis in mutation in the ZNF711 gene on chromosome Xq21.1.
Identifier: DOID:0112046
Synonyms: INTELLECTUAL DISABILITY, X-LINKED 97; MRX65; MRX97; MRXZ; nonsyndromic X-linked intellectual developmental disorder 97; XLID97
Parent terms: is a non-syndromic X-linked intellectual disability
